Disease: Fanconi anemia complementation group T
Species: Xenopus tropicalis
Database: Alliance of Genome Resources disease annotations
Description: A Fanconi anemia that has material basis in compound heterozygous mutation in the UBE2T gene on chromosome 1q32.
Identifier: DOID:0111081
Synonyms: Fanconi anemia of complementation group T; FANCT
Parent terms: is a autosomal recessive disease; is a Fanconi anemia
Evidence codes: IEA electronic annotation

Associated genes (1):
- ube2t (ubiquitin conjugating enzyme E2T): implicated via orthology, IEA based on UBE2T (Hsa)
